Organism: Mus musculus (genes given as human orthologs)
Source: Harmonizome dataset MPO Gene-Phenotype Associations
Set type: phenotype
Association: gene-phenotype associations from phenotyping studies of knockout mice
Measurement: association by various assays depending on phenotype

Genes (17):
EGLN3, NPPA, NPAS2, NR3C1, SLC6A2, MC2R, CHGA, ARRDC3, RNLS, RIMS2, VAV3, VAV2, DBH, FTO, CRH, POMC, BMAL1

Set: abnormal circulating adrenaline level
aberrant concentration in the blood of a catecholamine hormone that stimulates the adrenergic receptors and that causes systemic vasoconstriction and gastrointestinal relaxation, stimulates the heart, and dilates bronchi and cerebral vessels (Mammalian Phenotype Ontology, MP_0005660)
Link: http://www.informatics.jax.org/searches/Phat.cgi?id=MP:0005660
